Gene set: Familial Mediterranean fever
Species: Homo sapiens
Database: Enrichr library Rare Diseases GeneRIF ARCHS4 Predictions
Set type: genes associated with a disease
Resource: https://www.ncbi.nlm.nih.gov/gene/about-generif

Genes (200):
HCK, FGR, MYO1F, NFAM1, TYMP, ABTB1, SLC11A1, GNAI2, LILRB1, RNF19B, HLA-B, TGFB1, CLEC7A, CD300LB, STK40, PIK3R5, DPEP2, OSCAR, CYTH4, CXCL16, SIGLEC14, ADGRE2, EVI2B, CASP4, ELL,
LILRA6, PLEKHO2, FMNL1, LILRB3, CYTH1, TRAF1, RNF149, DHX58, GRN, TBXAS1, SLC43A2, PLAUR, MAP2K3, EHD1, FERMT3, TCIRG1, AOAH, IRAK2, ADA2, SLC15A3, ICAM1, VSIR, GPSM3, TLR8, TICAM1,
LSP1, NCF1C, NINJ1, NCKAP1L, ARHGAP25, PLEKHO1, WAS, PRKCD, ADGRE5, CCR1, NOD2, IL6R, MAN2B1, CD68, LCP1, FCGRT, NPL, RELB, SQOR, P2RY13, NCF2, PPM1M, LYN, VAV1, SPI1,
IL10RA, GPR84, SIRPB2, TREM1, IRF1, ARAP1, CYBB, IFI30, CSF2RB, NCF1B, EFHD2, CCR5, GBP2, PIK3AP1, SECTM1, RELT, CASP5, TLR4, HLA-E, NFKB2, ADORA2A, RIN3, PTPN6, MGAT1, NAMPT,
RASSF5, NLRC4, UNC93B1, ADAM8, LITAF, CFP, ACSL1, CYBA, TYROBP, RHOG, OGFR, HCLS1, TNFAIP2, ELF4, FPR1, ITGAX, AP5B1, SIRPA, TAP1, CEBPB, LGALS9, CTSZ, LILRA1, TNFRSF14, LRRC25,
APBB1IP, MYO9B, SMAP2, LILRA5, LAPTM5, SIGLEC1, SBNO2, CHST15, AQP9, CTSS, C3AR1, ALOX5, ITGAM, BCL3, PTPRE, AMPD3, TLR2, CCRL2, TOM1, PLEK, CD53, IGSF6, FCER1G, NADK, ARRB2,
SELPLG, LILRA2, LILRB4, CD4, RPS6KA1, TRIM25, SIGLEC5, FPR2, IFNGR2, IRF5, PILRA, STX11, LCP2, IL17RA, PPP1R18, PTAFR, EHBP1L1, CD14, STXBP2, DOK3, CLEC4E, NCF1, MYO1G, TNFRSF1B, ARHGAP27,
LILRB2, STAT6, MYD88, ZC3H12A, MX2, NCF4, HK3, PLBD1, SIRPB1, MPEG1, C5AR1, AIF1, APOBR, TNIP1, CEACAM3, HLA-A, GMIP, PLCB2, TMEM127, EMILIN2, SIGLEC9, ARHGAP30, THEMIS2, WIPF1, VASP
